Set: mcm2
Species: Homo sapiens
Database: Harmonizome dataset GeneRIF Biological Term Annotations
Description: minichromosome maintenance complex component 2. The protein encoded by this gene is one of the highly conserved mini-chromosome maintenance proteins (MCM) that are involved in the initiation of eukaryotic genome replication. The hexameric protein complex formed by MCM proteins is a key component of the pre-replication complex (pre_RC) and may be involved in the formation of replication forks and in the recruitment of other DNA replication related proteins. This protein forms a complex with MCM4, 6, and 7, and has been shown to regulate the helicase activity of the complex. This protein is phosphorylated, and thus regulated by, protein kinases CDC2 and CDC7. Multiple alternatively spliced transcript variants have been found, but the full-length nature of some variants has not been defined. [provided by RefSeq, Oct 2012] (NCBI Entrez Gene Database, 4171)
Set type: biological term
Association: gene-biological term associations from literature-supported statements describing functions of genes
Measurement: association by literature curation

Genes (24):
EGFR, CDK2, CDC7, MCM5, RPN2, ERBB2, EIF3A, TOP2A, MKI67, CCND3, MCM3, CDK4, MCMBP, GMNN, HTATIP2, MCM2, CDK1, SERPINB5, GSN, AKAP8, DBF4, HERC2, MCM4, MCM7
